IKZF1 (IKAROS family zinc finger 1)
Homo sapiens, ChEA3, ARCHS4 co-expression library

Content: the 300 genes whose expression follows the factor's most closely across public RNA-seq samples

Co-expressed genes (300):
AKNA, WIPF1, ETS1, ARHGAP30, DOCK8, DOCK2, ARHGAP45, TCF7, PTPRC, ARHGEF1, LCP1, TMC8, HCLS1, CORO1A, RASAL3, SUN2, ITGAL, STK10, GVINP1, PIK3CD, ZAP70, FAM78A, GRK2, CYTH1, FMNL1,
RASGRP2, RAC2, LCP2, KLF13, RASSF5, CSK, CD37, RCSD1, P2RY8, LIMD2, FYB1, IL16, PSD4, ACAP1, NLRC3, SEMA4D, GPSM3, CD247, TBC1D10C, ARHGAP4, CARD11, SASH3, CD3E, LEF1, SMAP2,
DEF6, CARMIL2, CD53, ITGA4, TRANK1, MYO1G, TRAF3IP3, BTN3A1, PARVG, WAS, FGD3, ADCY7, EVI2B, CD7, FCMR, TMC6, FLI1, CCDC88C, CCDC88B, PTPN6, INPP5D, LAPTM5, HLA-A, ARHGAP25, GMIP,
STAT5B, SPN, IL7R, STAT6, PLCB2, SSH2, MBNL1, LSP1, TXNIP, NCKAP1L, GRK6, HLA-E, ADGRE5, EMB, S1PR4, SELL, NLRC5, RIPOR2, HLA-B, GIMAP6, STK4, RBL2, KLF2, CD28, GIMAP1-GIMAP5,
CYTH4, APBB1IP, ITK, GIMAP8, ARRB2, ITGB2, MOB3A, DENND1C, SIPA1, JADE2, RIN3, ICAM3, DOCK10, GIMAP4, RASA3, MSN, IL10RA, EVL, MYO1F, PTK2B, ATP2A3, CYTIP, TAP1, PTPRCAP, SH3BP1,
RNF166, ATM, DOCK11, RASSF2, PIK3CG, CCND3, MLLT6, NBEAL2, IL17RA, JAML, TPT1, NOP53, CCDC69, ABCA7, PPP1R18, RPS6KA1, SMCHD1, EPB41, RGS14, IL4R, CTSS, CD6, CD48, ARHGDIB, BTN3A3,
NUP210, GIMAP1, PBXIP1, FGR, SLC12A6, SLFN5, KCNAB2, UNC13D, TNFRSF1B, RASSF3, LYN, IL6R, FAM53B, FNBP1, DENND2D, RASGRP1, ARHGAP27, DPEP2, SEPTIN6, SORL1, TAGAP, CYLD, PDE7A, ARAP1, XPO6,
PCED1B, NLRP1, PSTPIP1, ELF4, EFHD2, PPP6R1, PLEKHA2, SELPLG, MFNG, MPEG1, SYK, ATG16L2, LRCH4, TAP2, IL2RG, ADAM8, CARD8, RAB43, BIN2, TRIM22, VAV1, R3HDM4, JAK3, PREX1, MCL1,
PTPRJ, ERAP1, CFP, RBM38, SP110, ARHGEF6, B2M, AOAH, CD5, SPOCK2, TYK2, TLR8, GMFG, LAT, TNFRSF14, NCF2, MAP3K3, GNAI2, RNF213, MAP3K1, IRF1, BCL2, CYBA, TGFB1, RGS19,
HCK, ELF1, GBP2, SEPTIN1, ERAP2, APOL3, SHKBP1, ABTB1, CDC42SE1, TMEM63A, RNF44, IL2RB, MNDA, DOK3, THEMIS2, NCF4, LNPEP, EML3, LY75, DENND3, KDM2A, SMCR8, RHOG, NRROS, CD4,
IRF2, CHMP7, RESF1, LBH, CHST11, PAG1, UBA7, PACS1, HLA-C, GPR174, ALOX5, GRAP, NFAM1, GIMAP5, STAT5A, FAM117A, ZDHHC18, MAP4K1, FRAT1, DENND4B, CXCR4, PIK3R5, PPP1R16B, FERMT3, P2RY13,
CCR2, TMEM154, SIRPB1, TRAC, ADGRE3, TLR1, SIRPB2, EHBP1L1, LILRA1, ABHD17A, NFATC2, MARF1, MYO9B, CDKN1B, ATP11B, LRRC25, PGGHG, IL27RA, FCN1, INPP4A, ARRDC2, MSL3, CDC42SE2, LGALS9, SF1
